Curated Gene Ontology annotations of one organism
Evidence codes: ISS sequence or structural similarity

mitochondrial inner membrane (cellular component, GO:0005743)
- MT-CYB (Cytochrome b): located in, ISS

Organism: Marmota caudata
